# Proteins Involved in Neuroblastoma

Organism: Homo sapiens
Source: Enrichr library Elsevier Pathway Collection
Set type: genes taking part in a curated pathway
Resource: http://www.transgene.ru/disease-pathways/

Genes (216):
BIRC5, ODC1, TNFSF10, ABCB1, NRF1, FGF2, TNFRSF10A, MTOR, KDR, APP, MIR335, LMO3, B4GALNT3, SKP2, BMP7, BMP4, ATF3, SST, HIF1A, MIR124-1, CX3CL1, BCL2, CCL2, S100B, ABCC6,
MYCN, MMP14, CALR, RIOX2, CTNNB1, CCN5, PRND, HRAS, BIN1, ADM2, TGFBI, DDX1, RET, BARD1, EGFR, DCC, TOP1, TGFA, TRIM16, TERT, RARB, CNTF, TIMP3, ALK, MSX1,
BDNF, IL1B, XBP1, BAX, NGF, TNF, CADM1, CEND1, BMP2, CD40, MIR31, TLR3, CD248, CXCL13, NTRK1, VIP, VSNL1, DUSP26, HMGB1, IGF1R, GAL, GDNF, PTK2, EGF, IL18,
SRC, MYB, PHOX2B, CAMTA1, SERPING1, MIR885, CXCR6, RASSF1, NGFR, KIF1B, SERPINE1, AGT, NPY, PTEN, FAM107A, THBS1, MIR18A, CIITA, ABCC1, TIAM1, SP1, HSPA5, BRAF, NRAS, NTRK2,
EFNB2, MYC, STC2, IL6, PTN, GNB2, TH, TACR1, GRP, SPON1, IGF2, AURKA, IGF1, REST, MIF, BCL6, GSK3B, CD24, VAV1, FOXO3, IGFBP5, CCL20, LRRN1, CXCR4, VEGFA,
ATRX, NTRK3, HSP90AA1, ZBTB17, MPPED2, CRABP2, HDAC1, KCNH2, IFNG, LGALS1, EPHB6, CX3CR1, CTPS1, PAX5, TNFRSF10D, SPARC, SERPINF1, MIR34A, RAC1, INHBA, CCM2, ING1, CASP8, NEUROD1, HDAC8,
EXTL1, RELN, AKT1, DNAJC11, EPAS1, BMI1, PPARG, TP53, MCRS1, CDKN1A, CXCL16, POMC, CAST, TP73, KIT, PNOC, MTDH, DCLK1, PRL, F2, NAV3, TRIM67, HACE1, SLC16A1, MMP9,
OPRD1, PROK1, NME1, KNG1, TAC1, CYTL1, PLK1, OSM, KIF1A, IL4, CD46, ID2, NES, NHLH2, SPP1, IGFBP6, CXCL10, PTPRD, GPC3, RUNX3, NTN1, CD44, CXCR5, NPY2R, PROX1,
CASZ1, LIN28B, RXRA, CDH2, CDC42, CDK1, ILK, NTF3, MYCL, UGCG, MDM2, CLU, CXCL12, TRPC1, KDM1A, HGF
